Organism: Sus scrofa
Source: Gene Ontology annotations
Aspect: biological process
Evidence codes: IEA electronic annotation

Genes annotated directly (3):
- CBS (cystathionine beta-synthase): involved in, IEA
- GOT1 (glutamic-oxaloacetic transaminase 1): involved in, IEA
- MTRR (5-methyltetrahydrofolate-homocysteine methyltransferase reductase): involved in, IEA

GO term: obsolete L-amino acid metabolic process
OBSOLETE. The chemical reactions and pathways involving an L-amino acid.
Identifier: GO:0170033
Synonyms: L-alpha-amino acid metabolism; L-amino acid metabolism
